# OTP (orthopedia homeobox)

Organism: Homo sapiens
Source: ChEA3 tissue library, upper GI
Content: genes co-expressed with the factor in samples of this tissue

Co-expressed genes (300):
CRISP1, HNRNPCL1, RPS17P14, RP11-252O18.3, AC000081.2, NLRP14, LRTM2, RP11-407N8.4, ANKRD34C, RP11-35D5.4, FDPSP3, ANKRD30BP1, RP11-83M16.4, NIFKP7, RP11-298A10.1, RP3-466I7.1, SLC5A4P1, NXF3, RP11-709P2.1, RP11-397E7.1, LCA5L, SHISAL2B, CR848007.5, CR769776.3, KCNH3,
SLC8A2, ZPBP, RP11-355K23B.1, FAM181A, RPS4XP18, RP11-562I5.1, OR7E59P, PHC1P1, CR2, ACTG1P21, RORB, RP11-128B16.5, PIPOX, DCLRE1A, HMGB1P4, ACTBP11, ZFAND4, GAPDHP63, ZXDA, RP11-480I12.2, MYBL1, KCNAB2, ACAD9, HMGB1P11, OR7E37P,
TP73, CATSPER2P1, ENPEP, POU5F1, ENOX2, MRLN, PELO, LEKR1, UCHL5, SAXO4, LRRC41, AL596220.1, TPRN, ADAMTS18, NLN, MYOM1, RPL12P14, FDX1, FABP6, ADH6, RP11-436H11.1, ATP5MC2P1, MAP3K15, ZNF814, CYP3A51P,
WDR38, RPL5P10, ADSS1, RP11-691N7.6, KCNMB4, ENPP6, RP11-267J23.1, FAM27B, RP3-354N19.3, AC009060.2, TMEM89, CEACAM21, LIAS, HMSD, AXDND1, ZNF555, SPATA32, LACTB2, DHX30, MPP2, RPL36P2, LRRFIP1P1, CTB-33G10.1, DCST1, TUBB1,
CBY1, PNPLA8, FBXO11, PEX11G, DRC10, SMPDL3A, UBA2, ZNF394, SLC30A9, CACNG3, C17orf67, MALRD1, CUTC, RP11-872D17.8, NOP16, C11orf71, COQ10B, PCDH20, MTCO3P13, RP11-820K3.3, RPS7P4, RP11-112N23.1, CCDC78, NDUFB5P1, PYCARD,
CFAP95, ASB11, PTS, PRRX2, NRG2, ODAD4, AC006445.7, RP11-367G18.2, GOLGA2P11, FAM174A, CCDC3, NHSL2, METTL9, FTSJ3, F11, VANGL1, TUBG1, CIBAR2, EN2, HDHD5, HSDL1, FOXS1, LINC03042, CFHR1, NETO1,
PARP11, BRCC3, MTCO1P15, ZBTB18, ZNF536, RPL24P7, INTS12, AD000091.3, CDS1, LGR6, RP11-570G20.1, ZNF3, C1orf159, RPL4P6, MROH8, RPL32P31, F8A1, STAG3L4, SEC14L4, CEBPZOS, RPL5P3, HHLA2, COQ8B, PML, ZNF813,
PALM3, SUPT5H, SCYL2, FAM182B, TCAIM, BRD4, C3orf86P, LPO, RRAGC, COPB1, KRTAP4-16, SMARCA1, MEAK7, KDM5B, FOXN1, DRC2, RAB3C, BX004987.1, WDR45, AKAP14, RP11-15B17.2, WBP11, C1QTNF4, LYPLA1, NDUFS6,
ZCCHC7, LIPE, GTPBP10, ANKS6, MAML2, CIR1P1, XPNPEP3, RP11-366M4.17, STXBP6, RAB9A, SLC16A5, MTCYBP18, CFAP119, RPSAP8, PTGES2, GXYLT1, ZNF43, RP11-796G6.1, CHST7, HSPB1P1, STOML3, GAD2, HTR1F, TRIL, MYCL,
RPL12P12, OTOGL, ZMYND10, MED26, PDCD6, RAB31, RP11-492I2.1, C8orf33, STIMATE, WSB2, C7orf57, RTL8A, NAP1L1P3, FLACC1, ZNF630, SOX21, RP4-706A16.3, MAP2K2, RPL12P33, PRPSAP2, KIF15, RPL12P6, RP1-95L4.3, ACTR3B, MARK1,
JOSD2, MAGI2, EEF1AKMT1, PCSK7, GUF1, FGF7, TSGA10, TEK, SCO2, PLD1, LCN15, SH3BP5L, XYLT2, RNF40, CH17-258A22.4, STARD4, TRIQK, PCCB, SLC6A17, BCL9, EPB41L4B, AC006011.4, ORC2, RAD17, PLEKHH1,
ARMC6, AC138517.4, PARD3, NUP93, H2BC21, RP11-627K11.1, MED25, NPNT, PCNX4, GRIP1, SLC25A28, RP11-777B9.4, GPN2, DHRS13, PDSS1, NPM1P21, PPP4R2, GRM7, GREM2, BUD23, CDCA2, POMC, BCORL1, RPS3AP49, NUP35
